Relations of Homo sapiens GET3 in MSigDB transcription factor motif sets, through Pathway Commons

GET3 has its expression controlled by ARNT; MAX; MYC; SREBF1.